# dopaminergic neuron differentiation

Organism: Homo sapiens
Source: Gene Ontology annotations
Aspect: biological process
Evidence codes: IBA biological aspect of ancestor; IC inferred by curator; IDA direct assay; IEA electronic annotation; IGI genetic interaction; ISS sequence or structural similarity; TAS traceable author statement

The process in which a neuroblast acquires the specialized structural and functional features of a dopaminergic neuron, a neuron that secretes dopamine.

Genes annotated directly (16):
- LRP6 (LDL receptor related protein 6): involved in, ISS; IEA
- FOXA2 (forkhead box A2): involved in, IGI with OTX2, UniProtKB:Q9JKU8 PMID:19951692; TAS PMID:24431302; ISS
- MANF (mesencephalic astrocyte derived neurotrophic factor): involved in, IBA
- EN1 (engrailed homeobox 1): involved in, TAS PMID:24431302
- SHH (sonic hedgehog signaling molecule): involved in, TAS PMID:24431302
- VEGFA (vascular endothelial growth factor A): involved in, ISS
- LMX1A (LIM homeobox transcription factor 1 alpha): involved in, TAS PMID:24431302; IEA
- LMX1B (LIM homeobox transcription factor 1 beta): involved in, ISS
- FGF8 (fibroblast growth factor 8): involved in, IDA PMID:15193767; TAS PMID:24431302
- PHOX2B (paired like homeobox 2B): involved in, IC PMID:19573018; ISS; IEA
- PITX3 (paired like homeodomain 3): involved in, TAS PMID:24431302; ISS
- OTX2 (orthodenticle homeobox 2): involved in, IGI with UniProtKB:Q9JKU8, FOXA2 PMID:19951692; TAS PMID:24431302
- FOXA1 (forkhead box A1): involved in, TAS PMID:24431302
- NR4A2 (nuclear receptor subfamily 4 group A member 2): involved in, ISS; IBA; IEA
- CDNF (cerebral dopamine neurotrophic factor): involved in, IBA
- PHOX2A (paired like homeobox 2A): involved in, IC PMID:19573018

Genes annotated directly: involved in, IEA (4):
- WNT1 (Wnt family member 1)
- WNT5A (Wnt family member 5A)
- VEGFD (vascular endothelial growth factor D)
- SFRP1 (secreted frizzled related protein 1)

Further genes annotated to more specific terms (9):
CSNK1D, CTNNB1, FZD1, RAC1, RYK, WNT2, WNT3, WNT3A, WNT9B

Identifier: GO:0071542
Parent terms: is a neuron differentiation
Child terms with annotated genes: midbrain dopaminergic neuron differentiation (14)
